Organism: Homo sapiens
Source: Alliance of Genome Resources disease annotations
Evidence codes: IEA electronic annotation

Associated genes (1):
- LGR5 (leucine rich repeat containing G protein-coupled receptor 5): implicated via orthology, IEA based on Lgr5 (Mmu)

Disease: ankyloglossia
A tongue disease characterized by an unusually short, thick lingual frenulum, a membrane connecting the underside of the tongue to the floor of the mouth.
Identifier: DOID:0060604
Synonyms: Ankyloglossias; partial ankyloglossia; partial ankyloglossias; tongue tie; tongue ties
Parent terms: is a tongue disease
